proteasome-mediated ubiquitin-dependent protein catabolic process
Xenopus tropicalis, Gene Ontology annotations

The chemical reactions and pathways resulting in the breakdown of a protein or peptide by hydrolysis of its peptide bonds, initiated by the covalent attachment of ubiquitin, and mediated by the proteasome.

Identifier: GO:0043161
Synonyms: proteasomal pathway; proteasomal ubiquitin-dependent protein breakdown; proteasomal ubiquitin-dependent protein catabolic process; proteasomal ubiquitin-dependent protein catabolism; proteasomal ubiquitin-dependent protein degradation
Parent terms: is a ubiquitin-dependent protein catabolic process; is a proteasomal protein catabolic process
Child terms with annotated genes: anaphase-promoting complex-dependent catabolic process (23); SCF-dependent proteasomal ubiquitin-dependent protein catabolic process (24); ubiquitin-dependent protein catabolic process via the N-end rule pathway (4); nuclear protein quality control by the ubiquitin-proteasome system (1); ubiquitin-dependent protein catabolic process via the C-end degron rule pathway (3); ribosome-associated ubiquitin-dependent protein catabolic process (4)
Aspect: biological process
Evidence codes: IBA biological aspect of ancestor; IEA electronic annotation; ISS sequence or structural similarity

Genes annotated directly (5):
- spop (speckle type POZ protein): acts upstream of or within, ISS; IEA | involved in, IBA
- fbxo31 (F-box protein 31): acts upstream of or within, ISS
- lrrc58 (leucine rich repeat containing 58): acts upstream of or within, ISS
- cul3 (cullin 3): acts upstream of or within, ISS; IEA | involved in, IBA
- ube2w (ubiquitin conjugating enzyme E2W (putative)): acts upstream of or within, ISS

Genes annotated directly: acts upstream of or within, IEA (6):
anapc11, ltn1, psmb3, psmf1, rnf7, usp14

Genes annotated directly: acts upstream of or within, IEA | involved in, IBA (8):
spopl, rmnd5a, maea, psma5, cul4a, appbp2, wwp2, rad23b

Genes annotated directly: acts upstream of or within, ISS | involved in, IBA (6):
crbn, spsb3, vcp, tnfaip1, znrf1, psmc5

Genes annotated directly: involved in, IBA (127):
- afg2b (AFG2 AAA ATPase homolog B)
- agap3 (ArfGAP with GTPase domain, ankyrin repeat and PH domain 3)
- ankrd29 (ankyrin repeat domain 29)
- armc8 (armadillo repeat containing 8)
- asb1 (ankyrin repeat and SOCS box containing 1)
- atxn3 (ataxin 3)
- bfar (bifunctional apoptosis regulator)
- cop1 (COP1, E3 ubiquitin ligase)
- cul4b (cullin 4B)
- dcaf11 (DDB1 and CUL4 associated factor 11)
- ddb1 (damage-specific DNA binding protein 1)
- dtl (denticleless E3 ubiquitin protein ligase homolog)
- enc1 (ectodermal-neural cortex 1 (with BTB domain))
- enc1.2 (ectodermal-neural cortex (with BTB-like domain), gene 2)
- ercc8 (excision repair cross-complementation group 8)
- fbxo45 (F-box protein 45)
- fbxw7 (F-box and WD repeat domain containing 7)
- fem1b (fem-1 homolog B)
- fem1c (fem-1 homolog c)
- gan (gigaxonin)
- gid4 (GID complex subunit 4 homolog)
- hectd1 (HECT domain containing E3 ubiquitin protein ligase 1)
- hectd3 (HECT domain containing E3 ubiquitin protein ligase 3)
- ipp (intracisternal A particle-promoted polypeptide)
- itch (itchy E3 ubiquitin protein ligase)
- kbtbd12 (kelch repeat and BTB (POZ) domain containing 12)
- kbtbd2 (kelch repeat and BTB (POZ) domain containing 2)
- kbtbd3 (kelch repeat and BTB (POZ) domain containing 3)
- kbtbd7 (kelch repeat and BTB (POZ) domain containing 7)
- kbtbd8 (kelch repeat and BTB (POZ) domain containing 8)
- kctd10 (potassium channel tetramerization domain containing 10)
- kctd17 (potassium channel tetramerization domain containing 17)
- kctd2 (potassium channel tetramerization domain containing 2)
- kctd5 (potassium channel tetramerization domain containing 5)
- keap1 (kelch like ECH associated protein 1)
- klhl10 (kelch like family member 10)
- klhl11 (kelch like family member 11)
- klhl13 (kelch like family member 13)
- klhl18 (kelch like family member 18)
- klhl2 (kelch like family member 2)
- klhl21 (kelch like family member 21)
- klhl23 (kelch like family member 23)
- klhl24 (kelch like family member 24)
- klhl25 (kelch like family member 25)
- klhl26 (kelch like family member 26)
- klhl28 (kelch like family member 28)
- klhl29 (kelch like family member 29)
- klhl30 (kelch like family member 30)
- klhl32 (kelch like family member 32)
- klhl35 (kelch like family member 35)
- klhl36 (kelch like family member 36)
- klhl38 (kelch like family member 38)
- klhl4 (kelch like family member 4)
- klhl40 (kelch like family member 40)
- klhl41 (kelch like family member 41)
- klhl5 (kelch like family member 5)
- klhl6 (kelch like family member 6)
- klhl7 (kelch like family member 7)
- klhl8 (kelch like family member 8)
- LOC100489862 (kelch-like protein 23)
- LOC100496047 (F-box/WD repeat-containing protein 7)
- LOC100496285 (kelch-like protein 12)
- LOC100497319 (SPRY domain-containing SOCS box protein 3)
- LOC101734255 (F-box/WD repeat-containing protein 7)
- LOC105947157 (F-box/WD repeat-containing protein 7-like)
- LOC116408934 (uncharacterized LOC116408934)
- loxl2 (lysyl oxidase like 2)
- marchf6 (membrane associated ring-CH-type finger 6)
- nhlrc1 (NHL repeat containing E3 ubiquitin protein ligase 1)
- nhlrc3 (NHL repeat containing 3)
- nsfl1c (NSFL1 (p97) cofactor (p47))
- pcnp (PEST proteolytic signal containing nuclear protein)
- plaa (phospholipase A2-activating protein)
- psma1 (proteasome subunit alpha 1)
- psma2 (proteasome subunit alpha 2)
- psma3 (proteasome subunit alpha 3)
- psma4 (proteasome subunit alpha 4)
- psma6 (proteasome subunit alpha 6)
- psma7 (proteasome subunit alpha 7)
- psmb2 (proteasome subunit beta 2)
- psmc1 (proteasome 26S subunit, ATPase 1)
- psmc2 (proteasome 26S subunit, ATPase 2)
- psmc3 (proteasome 26S subunit, ATPase 3)
- psmc4 (proteasome 26S subunit, ATPase 4)
- psmc6 (proteasome 26S subunit, ATPase 6)
- psmd1 (proteasome 26S subunit, non-ATPase 1)
- psmd14 (proteasome 26S subunit, non-ATPase 14)
- psmd2 (proteasome 26S subunit ubiquitin receptor, non-ATPase 2)
- psmd4 (proteasome 26S subunit ubiquitin receptor, non-ATPase 4)
- psmd6 (proteasome 26S subunit, non-ATPase 6)
- psmd7 (proteasome 26S subunit, non-ATPase 7)
- psmd8 (proteasome 26S subunit, non-ATPase 8)
- rbck1 (RanBP-type and C3HC4-type zinc finger containing 1)
- rffl (ring finger and FYVE-like domain containing E3 ubiquitin protein ligase)
- rhobtb3 (Rho-related BTB domain containing 3)
- rnf139 (ring finger protein 139)
- rnf145 (ring finger protein 145)
- rnf145l (RING finger protein 145-like)
- rnf34 (ring finger protein 34, E3 ubiquitin protein ligase)
- rnf4 (ring finger protein 4)
- sh3bgrl (SH3 domain binding glutamate-rich protein like)
- siah1 (siah E3 ubiquitin protein ligase 1)
- siah2 (siah E3 ubiquitin protein ligase 2)
- siah3 (siah E3 ubiquitin protein ligase family member 3)
- smurf1 (SMAD specific E3 ubiquitin protein ligase 1)
- smurf2 (SMAD specific E3 ubiquitin protein ligase 2)
- spsb1 (splA/ryanodine receptor domain and SOCS box containing 1)
- spsb4 (splA/ryanodine receptor domain and SOCS box containing 4)
- stub1 (STIP1 homology and U-box containing protein 1, E3 ubiquitin protein ligase)
- syvn1 (synoviolin 1)
- trim2 (tripartite motif containing 2)
- trim3 (tripartite motif containing 3)
- trim71 (tripartite motif containing 71, E3 ubiquitin protein ligase)
- trim72 (tripartite motif containing 72, E3 ubiquitin protein ligase)
- trip12 (thyroid hormone receptor interactor 12)
- ube2a (ubiquitin conjugating enzyme E2 A)
- ube2b (ubiquitin conjugating enzyme E2 B)
- ube2u (ubiquitin conjugating enzyme E2 U)
- ube3d (ubiquitin protein ligase E3D)
- ubxn11 (UBX domain protein 11)
- ubxn2a (UBX domain protein 2A)
- ubxn2b (UBX domain protein 2B)
- ubxn7 (UBX domain protein 7)
- wwp1 (WW domain containing E3 ubiquitin protein ligase 1)
- zfand2a (zinc finger, AN1-type domain 2A)
- zfand2b (zinc finger, AN1-type domain 2B)
- znrf2 (zinc and ring finger 2, E3 ubiquitin protein ligase)

Further genes annotated to more specific terms (52):
- anapc1 (anaphase promoting complex subunit 1)
- anapc10 (anaphase promoting complex subunit 10)
- anapc13 (anaphase promoting complex subunit 13, gene 1)
- anapc15 (anaphase promoting complex subunit 15)
- anapc16 (anaphase promoting complex subunit 16)
- anapc4 (anaphase promoting complex subunit 4)
- anapc5 (anaphase promoting complex subunit 5)
- btrc (beta-transducin repeat containing E3 ubiquitin protein ligase)
- ccnf (cyclin F)
- cdc16 (cell division cycle 16)
- cdc20 (cell division cycle 20)
- cdc20b (cell division cycle 20B)
- cdc23 (cell division cycle 23)
- cdc26 (cell division cycle 26)
- cdc27 (cell division cycle 27)
- cul1 (cullin 1)
- cul2 (cullin 2)
- cul5 (cullin 5)
- dcaf12 (DDB1 and CUL4 associated factor 12)
- fbxl15 (F-box and leucine-rich repeat protein 15)
- fbxl16 (F-box and leucine-rich repeat protein 16)
- fbxl18 (F-box and leucine-rich repeat protein 18)
- fbxl20 (F-box and leucine-rich repeat protein 20)
- fbxl5 (F-box and leucine-rich repeat protein 5)
- fbxl7 (F-box and leucine-rich repeat protein 7)
- fbxo2 (F-box protein 2)
- fbxo27 (F-box protein 27)
- fbxo38 (F-box protein 38)
- fbxo4 (F-box protein 4)
- fbxo44 (F-box protein 44)
- fbxo9 (F-box protein 9)
- fbxw4 (F-box and WD repeat domain containing 4)
- fzr1 (fizzy/cell division cycle 20 related 1)
- klhl15 (kelch like family member 15)
- LOC100492437 (uncharacterized LOC100492437)
- LOC100494013 (anaphase-promoting complex subunit 4)
- LOC108644504 (anaphase-promoting complex subunit 4-like)
- LOC108645757 (anaphase-promoting complex subunit 4-like)
- LOC116406484 (anaphase-promoting complex subunit 4-like)
- LOC116408778 (anaphase-promoting complex subunit 4-like)
- LOC116408780 (anaphase-promoting complex subunit 4-like)
- nccrp1 (non-specific cytotoxic cell receptor protein 1 homolog)
- nemf (nuclear export mediator factor)
- rbx1 (ring-box 1, E3 ubiquitin protein ligase)
- rnf10 (ring finger protein 10)
- ube2s (ubiquitin conjugating enzyme E2 S)
- ubr1 (ubiquitin protein ligase E3 component n-recognin 1)
- ubr2 (ubiquitin protein ligase E3 component n-recognin 2)
- ubr3 (ubiquitin protein ligase E3 component n-recognin 3)
- ubr4 (ubiquitin protein ligase E3 component n-recognin 4)
- XB5919442 (hypothetical protein LOC733811)
- znf574 (zinc finger protein 574)
